GO term: negative regulation of prostatic bud formation
Species: Homo sapiens
Database: Gene Ontology annotations
Description: Any process that decreases the rate, frequency, or extent of prostatic bud formation, the morphogenetic process in which a region of the fetal urogenital sinus epithelium is specified to become the prostate, resulting in prostate bud outgrowth.
Identifier: GO:0060686
Parent terms: is a regulation of prostatic bud formation; is a negative regulation of morphogenesis of an epithelium; is a negative regulation of reproductive process
Regulates: negatively regulates prostatic bud formation
Aspect: biological process
Evidence codes: IEA electronic annotation; ISS sequence or structural similarity

Genes annotated directly (1):
- SULF1 (sulfatase 1): involved in, ISS; IEA
